ICD10:D569
Homo sapiens, DISEASES (Jensen lab), knowledge channel; confidence from 1 to 5

Genes annotated directly: confidence 5, MedlinePlus (4):
- ATRX (ATRX chromatin remodeler)
- HBA1 (hemoglobin subunit alpha 1)
- HBA2 (hemoglobin subunit alpha 2)
- HBB (hemoglobin subunit beta)
